Gene list: regulation of steroid biosynthetic process
Species: Homo sapiens
Database: Harmonizome dataset GO Biological Process Annotations 2025
Description: Any process that modulates the frequency, rate or extent of the chemical reactions and pathways resulting in the formation of steroids, compounds with a 1,2,cyclopentanoperhydrophenanthrene nucleus. (Gene Ontology, GO_0050810)
Link: http://amigo.geneontology.org/amigo/term/GO:0050810
Set type: biological process
Association: gene-biological process associations from curated gene annotations
Measurement: association by literature curation

Genes (19):
AKR1C3, ASAH1, BGLAP, BMP2, BMP5, CD163L1, CES1, CHGA, CYP7A1, DGKQ, EGR1, FGFR4, FSHB, GPRC6A, NR0B1, NR1H4, NR5A1, SIRT1, WNT4
